negative regulation of molecular function
Mus musculus, miEAA, miRPathDB GO Biological process mature

microRNAs (6):
mmu-miR-1936 mmu-miR-1948-3p mmu-miR-2861 mmu-miR-1905 mmu-miR-34b-3p mmu-miR-133b-3p
